# IMPA1

Organism: Homo sapiens
Source: miEAA, NPInter mature

microRNAs (25):
hsa-miR-101-3p hsa-miR-1278 hsa-miR-129-5p hsa-miR-133b hsa-miR-142-3p hsa-miR-144-3p hsa-miR-222-3p hsa-miR-3065-3p hsa-miR-3120-3p hsa-miR-3163 hsa-miR-325 hsa-miR-34b-3p hsa-miR-361-3p hsa-miR-371a-3p hsa-miR-375-3p hsa-miR-421 hsa-miR-4307 hsa-miR-433-3p hsa-miR-561-3p hsa-miR-583 hsa-miR-590-3p hsa-miR-592 hsa-miR-649 hsa-miR-655-3p hsa-miR-664a-3p
